Gene list: alpha,alpha-trehalose-phosphate synthase complex (udp-forming)
Species: Homo sapiens
Database: Harmonizome dataset COMPARTMENTS Text-mining Protein Localization Evidence Scores
Description: A protein complex that possesses alpha,alpha-trehalose-phosphate synthase (UDP-forming) and trehalose-phosphatase activities, and thus catalyzes two reactions in trehalose biosynthesis. In the complex identified in Saccharomyces, Tps1p has alpha,alpha-trehalose-phosphate synthase (UDP-forming) activity, Tps2p has trehalose 6-phosphate phosphatase activity; Tps3p is a regulatory subunit, and an additional subunit, Tsl1p, may be present. (Gene Ontology, GO_0005946)
Set type: cellular component
Association: protein-cellular component associations from automated text-mining of biomedical literature
Measurement: association by text-mining

Genes (8):
- TREH (trehalase)
- MAL2 (mal, T cell differentiation protein 2)
- UGP2 (UDP-glucose pyrophosphorylase 2)
- FBP1 (fructose-bisphosphatase 1)
- MPG (N-methylpurine DNA glycosylase)
- PYGB (glycogen phosphorylase B)
- PYGL (glycogen phosphorylase L)
- PYGM (glycogen phosphorylase, muscle associated)
